Organism: Mus musculus
Source: CellMarker 2.0
Tissue: Intestine
Condition: normal

Marker genes (1):
- S100b (S100 protein, beta polypeptide, neural): experiment (PMID 33306673)

Cell type: Glial cell, Intestine
Cell Ontology: CL:0000125
Papers: Distinct populations of crypt-associated fibroblasts act as signaling hubs to control colon homeostasis. PLoS biology 2020 (PMID 33306673)
